# early endosome membrane

Organism: Arabidopsis thaliana
Source: Gene Ontology annotations
Aspect: cellular component
Evidence codes: EXP inferred from experiment; IDA direct assay; IEA electronic annotation; ISS sequence or structural similarity

The lipid bilayer surrounding an early endosome.

Genes annotated directly (18):
- ARA6 (Ras-related small GTP-binding family protein): located in, EXP PMID:11532937; IEA
- ARA7 (Ras-related small GTP-binding family protein): located in, EXP PMID:11532937; EXP PMID:23482856; IEA
- AT1G09330 (golgi apparatus membrane protein-like protein ECHIDNA protein): located in, IEA
- AT2G38410 (ENTH/VHS/GAT family protein): located in, EXP PMID:24316203; IEA
- AT3G15380 (Plasma-membrane choline transporter family protein): located in, IDA PMID:27743414; IEA
- AT4G30240 (Syntaxin/t-SNARE family protein): located in, IDA PMID:34618135
- AT5G03345 (membrane magnesium transporter-like protein): located in, ISS; IEA
- ATMIN7 (HOPM interactor 7): located in, EXP PMID:19230664; EXP PMID:21670267; EXP PMID:23737757; IEA
- HAP13 (Clathrin adaptor complexes medium subunit family protein): located in, EXP PMID:23766365; IEA
- RABA1d (RAB GTPase homolog A1D): located in, IDA PMID:20841426; IEA
- RABA4B (RAB GTPase homolog A4B): located in, IDA PMID:21134079; IEA
- SAR1: located in, EXP PMID:15342965; IEA
- VAMP721 (vesicle-associated membrane protein 721): located in, EXP PMID:15342965; IEA
- VAMP724 (vesicle-associated membrane protein 724): located in, EXP PMID:15342965; IEA
- VAMP725 (vesicle-associated membrane protein 725): located in, EXP PMID:15342965; IEA
- VAMP726 (vesicle-associated membrane protein 726): located in, EXP PMID:15342965; IEA
- VAMP727 (vesicle-associated membrane protein 727): located in, EXP PMID:15342965; IEA
- VTI13 (vesicle transport V-snare 13): located in, IDA PMID:24737717; IEA

Identifier: GO:0031901
Parent terms: is a endosome membrane; part of early endosome
